Gene set: SNX6
Species: Homo sapiens
Database: Enrichr library BioPlex 2017
Set type: proteins that physically interact with the named protein or belong to its complex
Resource: http://bioplex.hms.harvard.edu/

Genes (19):
CAMKMT, CASTOR3P, CCDC102B, DNM3, DYNLT2B, EPB42, FAM221A, FGB, HENMT1, POTEB, SNRNP27, SNX1, SNX32, TEAD4, TREML2, TSPYL1, USP46, USP47, VAPB
